frontal pole, right, inferior aspect
Homo sapiens, Harmonizome dataset Allen Brain Atlas Adult Human Brain Tissue Gene Expression Profiles

Set type: tissue
Association: gene-tissue associations by differential expression of gene across tissues
Measurement: gene expression by microarray

High expression (1638):
MAP3K1, AP1M2, GJD4, ESS2, JOSD2, FHL3, GTPBP6, NLE1, FGF22, ZBTB45, GET4, PSMG3-AS1, TCF25, HTR3B, PAPPA2, USP20, ALPL, OR5B21, PRTN3, HGS, GID4, RSPO1, PHKG2, MED16, TECPR1,
SPDEF, ARMC6, NLRP3, NUBPL, ATP6V0C, TRAP1, SPG7, AGRN, LCMT1, MAP4K1, PXMP4, RNF123, CACNG7, WDR24, CYP2D7, JAG2, PARP6, MCRIP1, NUDT18, ATP13A1, GOSR2, EEF1A2, CLCN7, ZNF358, PPFIA3,
DNPEP, TMEM59L, ABCA3, UBXN6, MECR, SKIC2, FAM228A, NRDC, SPTBN2, BAD, XPO5, SAP130, VPS28, TRMT1, LRFN3, CHMP6, FDXACB1, MUM1, SMYD5, TCOF1, VAC14, GPC1, CSPG4P2Y, DCTN1, C16orf95,
LOC388955, GPS2, CUL1, PIGQ, NAA10, DNPH1, SUPT5H, H4C12, BRF2, GFUS, GPN2, DENND6B, TEDC1, RGS19, YIPF3, UBA1, C12orf43, PLPBP, FAM238C, DCAF11, ASGR2, ATG7, LRSAM1, MRPL38, TWIST2,
ZNF557, TRAPPC9, ZER1, TBC1D25, FSCN1, ANTKMT, PSMF1, LSM10, AP2M1, CCM2, IGSF8, PRPF31, ANAPC15, DGCR6, RASA4CP, TGFBRAP1, NOXA1, EVL, NAA80, B3GNT3, MAPK8IP2, PNMA6A, NPDC1, CDIP1, FADS3,
GMPPA, BASP1-AS1, PPP5C, ASH2L, MCM4, P2RY11, ABHD8, WDR86-AS1, TSLIG3C, ASPM, ACSF3, EOLA1, ZNF513, CAND2, EIF3C, RIC8A, CCDC106, FIZ1, ANKRD16, UROD, CUL9, HPS6, ADAT1, PRKAR1B, MED27,
FAM110C, MRTO4, MRPS2, ADCK2, EXD3, TSSC4, RAB3A, SPC24, AP3B2, AMZ1, GNB2, PLD3, MCHR2, EIF4G1, BYSL, EPN1, RHBDF1, PTOV1, THOP1, TRPM2, NUDT2, QRSL1, BAIAP2L2, GDPGP1, GRK6,
SNHG20, COG8, TAF6, MESP1, GRIN1, DCAF7, KAT14, ARHGDIG, ZFAND2A, ADGRB1, C8G, ARL16, ERI3, NUMBL, CPLANE2, MON1A, FAHD2B, ARRDC1, MYL5, C19orf48P, ADAP1, RUVBL2, PCARE, GRINA, MRPS23,
LOC100288570, F8A1, ZSCAN29, COPRS, GDF1, FOXRED2, BSG, PPP1R12C, TNFSF13B, ATP5IF1, MZT2B, NHP2, PI4KAP2, RMND5B, RAD23A, FIBP, TERF2, SERHL, METTL2B, CAMSAP3, ANAPC2, AURKAIP1, SPATA2, FREM3, DDX51,
PNMA8B, TARS2, EGFL7, CTU1, MRPL41, SLC39A3, SEZ6L2, SATB2-AS1, DCTN3, PSMC3, SLCO2A1, ADM5, GPR137, PMM2, PDXP, FARSA, DBNDD1, HSD11B1L, C19orf47, YPEL5, ACADS, DBNL, METTL6, MED8, FBXW5,
NAXE, TUBG2, TOMM20P4, SF3A3, SAMD1, CEP170B, DHX30, SCAND1, ATG13, RANGAP1, PSME3, TOPBP1, CCDC124, MAPK12, PRELID1P1, FBXW9, BLTP2, GPAA1, MYOM2, DVL1, VKORC1L1, LIPT1, FBXL15, BCKDHA, MRM3,
POLR3A, D2HGDH, KATNB1, BCAS3, OTUB1, GDAP1L1, ADCK1, SLX1A, CAPNS1, ZMYND19, DDX49, FASTKD4, MPV17, ZBTB17, GPS1, GAK, MRPL28, PRRC2A, ARFIP2, NUDT14, PUSL1, STK25, ADAMTSL2, TMEM132A, PRAP1,
COX8A, SH3GL1, NBPF4, GAS2L1, TMEM115, CPSF4, DNAH1, ERAL1, NDUFV1, DNM1, CCDC22, COG1, TWF2, CEBPA-DT, APEH, PTPRN, TNFRSF11A, USP5, GLI4, TPGS1, TPI1P2, PDE4A, MPI, DNAJC2, PICK1,
SH2D3C, CCL3, LRRC24, SLC39A4, ATAT1, DDX42, COPE, SARS1, NAT14, MVD, CLBA1, PPP1R16A, PCDHB7, R3HCC1, BCKDK, DORIP1, BACC1, HSPA12B, MCOLN1, CHID1, MIF, DGCR6L, BTBD2, AMPD2, PINK1,
PLXNA1, SMUG1, SRM, MEA1, TIPE1, CSNK2A2, NSFL1C, ANXA8, EIF3K, CNPY3, TNFRSF14, STUB1, CD2BP2, CLPTM1, IMP4, COL20A1, FBF1, EXOSC5, XAB2, DDX41, EMC8, UBC, NEDD8, ST6GAL1, EIF1AD,
MICAL1, IAH1, ZGRF1, ZNF436-AS1, MRPL54, PPP1CA, CKB, P2RX6P, OTUD5, SUV39H1, FOXRED1, PNMA5, RPUSD1, MRPS18A, CRELD1, STIM1, CNNM1, GBA1LP, RBM42, DHRS11, INTS3, SMG5, CRIP2, MAD1L1, EXOC7,
PARK7, MAST1, LAGE3, ADGRL1, DDRGK1, POC1A, VDAC1, ORC3, RUSC2, CIDEC, ZNF777, AP2S1, SELENOW, TMEM39B, TOMM6, LEFTY1, ST6GALNAC6, MED15, LRRC28, PLAAT1, TMEM130, PEX14, CRTC1, PPM1G, RNF24,
CERS6, TNNT2, ATP8B1, POLR2E, MPND, GLRX5, LZTR1, ATP5MJ, PRR5-ARHGAP8, BTBD6, ARF5, GPI, MRPL14, QTGAL, TNFRSF4, KANSL3, ARL6IP4, CHTF8, KLHDC9, PACS1, PPIAL4A, RER1, GRK2, FBXW12, LARP4B,
SIRT6, SLC6A20, FBXL18, AP2A1, GPX1, U2AF1L4, ARHGAP30, VPS33A, PPP3CA-DT, LCN15, PIH1D1, UCN, AP1B1, KRT86, EIF1, TLR7, RTL10, FXYD6, UMODL1-AS1, PPP1R13B, FLOT1, TAF6L, RHCG, LINC00552, SYNGR3,
TBCD, LY6E, RNF31, WNT10B, SNHG11, BOD1L2, KIF1A, RNF32, SNAP47, TRAPPC1, CCDC137, TSNAXIP1, UBALD1, FAM50A, ASB2, ALG1L1P, UQCRC1, EHMT2, WDR13, ATP13A2, DMAP1, MRPL10, SPTAN1, SLC33A2, SLC27A4,
H4C11, SURF6, SLC29A4, MAP7D1, TMUB1, POMZP3, ZSCAN1, LONP1, SNX17, TMEM205, RPS6KL1, ZNF574, RPS19BP1, PGD, SH3GLB2, MDP1, LYZL4, MICOS13, LYPD8, ASMTL, AP2A2, GPRIN1, LSM4, C4orf36, PIN1P1,
ANKRD13D, KIFAP3, MAEL, TRMU, LOC344967, PPRC1, ASL, GPATCH3, DVL3, NOD1, TM9SF4, ANKRD34A, RNF208, SSBP3, GIT1, ERCC1, CYP2D6, ANO8, SLC25A52, DHX58, RUNDC3A, FMNL1, SLC29A4P1, ATP6V0D1, DECR2,
SEMA4F, CYP1A1, CHST1, LOC126170, CCL4, TMEM160, C22orf39, CCL3L1, MRPL4, TSR3, ATP5MK, UBR4, KIAA0319L, TRAPPC12, FZR1, NOS2, C19orf53, SRRD, PMS2P9, HEXA, BCS1L, LOC643630, DDOST, ZNF512B, NOL4L,
SLC2A6, CDKN2D, CDK5RAP1, TACC1, PNLDC1, UBAP2, RUSF1, GPM6A, KLHL14, CTU2, USP46-DT, TRABD2A, FBXO38, PTRH2, TMEM200C, CRYBB1, SMARCA4, PGLYRP2, DCTPP1, LDAH, CDC34, AMDHD2, PLXND1, ATP5PF, NTRK3,
RTL6, MAP1LC3A, SLC37A2, IDH2, KIFC2, IFT122, RNF40, AKR1A1, TAF9, TRAPPC5, YPEL3, HGSNAT, PIAS1, SRR, DDT, USE1, SNX11, PSMB6, MLST8, UBL7, DHRS9, GNG3, SCYL1, EFCAB6, TP53,
CES4A, COA7, CHLSN, BRPF3, CYP46A1, OCEL1, NEURL4, TIMM13, HAX1, AKAP8, DRAP1, PSMA6, PDE8B, MTCH1, PTPN9, TCAP, GPX1P1, NDUFA11, CCDC62, UFC1, COA1, ZC3H12B, TVP23A, CERS4, CYB5D2,
TSR2, PRSS16, GPR162, ATG9A, CSAD, UBE2J2, SVOP, CTSD, IQSEC1, CAMKK1, ZNF7, RUSC1, SHC2, SPATS2L, ODC1, DNAJC30, MT3, GDI1, SAPCD2, AARSD1, FOLR2, PMPCA, PGAP6, SMPD4, LRFN2,
MIEF1, AAMP, AP1M1, MMAB, POLRMT, ZDHHC16, STOML1, IRAG1-AS1, TKFC, CRY2, CBX8, BTBD10, NRTN, UBL5, PITPNM3, PMM1, CYTH4, HECTD3, B4GALNT4, PIN1, MCRS1, NABP2, AGPAT2, BANF1, CLUL1,
LMTK3, SIDT2, VSIG4, SLC66A2, EHD2, NME2, PNCK, SF3A2, PGAP3, PUF60, LRCOL1, RS1, ADGRA1, RTEL1, LINC00294, RAB4B, PRKD2, GIPC1, DAG1, RNF167, ARK2C, KHDC1, SPRN, UBE2QL1, RAD51D,
OGG1, HOOK2, SOX12, LOC100268168, SGTA, TMEM186, PELI3, DCTN2, DAPK3, OTOGL, RABGAP1, FLNA, SARS2, GLIS3-AS1, SMIM1, SLC38A7, TRIM54, KLHL35, TEX47, G6PD, COMMD4, PRR19, KRT83, EHBP1L1, SLC25A11,
BAP1, ABCF2, RDH13, EPHB4, KLHDC3, CHMP2A, NCBP2AS2, NFKBIL1, CAMTA2, LOC613038, SLC29A1, BFSP1, PYDC2, REX1BD, SLBP, EIF3CL, HTRA2, NDUFS6, VPS33B, CRYBB2P1, SMKR1, FLAD1, PAPSS2, SLC67A1, HROB,
KRT1, MEDAG, MGAT5B, NCAM1-AS1, TMOD4, ADAMTS10, IKZF1, CRSP8P, SHFL, FAIM2, MBD3, SLC4A1AP, SH3TC1, GSS, TMEM121, CLDN20, PIP4P1, TASP1, FAM89B, CRAT, BRSK2, EHD3, LGALS7B, FAM209A, GDE1,
METTL26, SAMM50, RTP1, RCN3, MAST3, GBA1, MRM2, MICALL2, TSR1, CAPN1, ACOX3, CMTM1, MPV17L2, LCK, CRCP, SSRP1, INAFM1, PAOX, FSD1, ZKSCAN5, DPP9, APOBR, AGBL1, ABHD17AP4, ATG101,
TUBB4A, CITED4, TMEM132D, AP5S1, KRTAP5-4, CTSA, CCDC149, CHPF, PC, TIMM17B, BBS1, CLIP3, INF2, GRAMD4, DHX8, BTNL10P, MYL6B, MGMT, UNC5B-AS1, XRCC6, INHA, FAM3A, THBS3, CD3G, DAGLB,
ALKBH2, UBE2MP1, CSTPP1, CIZ1, PIK3R2, CNIH2, SLC25A6, SBF1, USP2, NDUFS8, RAD51C, NDUFAF1, PPP1R15A, TCTA, KHDC1L, LRRK1, TRAPPC6A, LOC100287869, CUTA, SEC14L2, PNMA3, NMNAT3, PET100, DBN1, SLC26A8,
RPS2, GBP5, BLOC1S1, ZFR, MRPS7, ZFTRAF1, DRG2, MNT, NICN1, CSNK1E, PRRT1, E2F1, PPIA, CNN1, UBXN11, CENPVL1, RTN2, TCEAL4, VTA1, NUDT4, LOC730098, MPP2, PLCXD1, ATP6V1C1, ATG2A,
CLN6, ARHGAP35, RSPH10B, KLC1, OR2M5, HBE1, SHANK1, SEC24D, TTI1, POU2AF3, NECTIN1, LAPTM5, AVPI1, DSN1, ARHGDIA, EDC3, ATP6AP1, SFTPD, F8, PRDM16, KCTD13, ATG4B, ATP5MF, GRIPAP1, PWWP2B,
PSD4, MRTFA, SLC45A1, SPACA5, WBP1, TUBB2A, HMOX2, HGFAC, SPIN1, ABCB8, ACTR1B, ELOB, IL6R, TOX4, SNCA, PMVK, B4GALNT1, RTCB, SNX15, COMMD1, PYCR3, FAHD2A, PLEKHM2, CYB5R5, GLB1L,
PPIL2, ASB1, POP4, CLTB, BNIP3L, ZNF691, KIAA1671, ST3GAL3, NUDT22, SIGLEC11, CPNE1, TFPT, PEX11B, ADSL, NIPSNAP1, FASN, COL5A3, UBE2D2, EXTL3, GLO1, MRPS27, SMIM24, FLJ45513, TRAPPC2L, ACOT8,
PWP2, MORN3, PPP2R3C, KIFBP, LGMN, ATP5F1E, MAF1, LOC642661, SAXO4, LOC729859, AZIN2, NAGK, SERPING1, SFTA1P, SLC43A1, TOMM40, KCNF1, SCRN2, SNHG15, EIF3G, QARS, CNRIP1, PER1, UTP4, C11orf68,
CCS, WNT8A, DPH2, MAP2K2, FAF1, NCAPH2, LOC407835, BNIP1, BUD31, PNKP, LOC440895, TTF1, MRPL40, MRPL36, SAPCD1, NPM2, NDUFA13, ZNF497, NELFB, BEAN1, PROSER3, SIRPB1, SYT13, AKIRIN2, NDUFB2,
IFNAR1, ENO1, RRP7BP, MANBAL, GBF1, MLF2, SIMC1, SNX8, COX7C, TMEM8B, FBXO44, SLC17A7, KCNH5, ZMAT2, TTL, MYOZ2, NIT1, GTF3C1, DHRS7B, HTT, SPATA24, PEX16, GPATCH2, LINC01521, CMTM4,
RUNDC1, MAP4K2, THTPA, RNPEPL1, HRAS, CA11, MOAP1, DUS2, UQCC4, WDR25, NDUFS2, MDH2, DEF8, DUSP6, ZFYVE1, NKIRAS2, RAP1GAP, ABCF3, CYBC1, BRK1, FBXO40, CPT1C, P2RX6, KCNQ2, CACNB3,
PGA3, ANKRD24, TBC1D17, THRA, FMNL3, DGAT2, LRFN1, HILPDA, TCERG1L, TPRG1L, DIRAS1, VSIG1, KIF21B, MRPS18B, KREMEN2, TIMM10, C6orf89, TMEM219, ZNF667, PSMB3, HS1BP3, THUMPD3, GCDH, MEIS3, WDR74,
CSRNP1, ATP5MC1P5, SLC35C1, B3GAT3, MAP2K5, ZNRF1, MEGF8, NAA11, CAPN12, NME1, LINC00671, EXTL1, OVOL2, TMEM203, GHDC, DPYSL4, CRMP1, BCAN, GAA, PKNOX2, ERGIC3, EGLN2, NDUFA9, VPS16, LILRB2,
RPSAP52, CIAO3, PSMG1, TBC1D32, STRN4, ARHGAP1, UBIAD1, RFT1, TOMM5, RNF25, ZWINT, KLHL36, PCSK1N, CUEDC2, TSTD1, VPS25, COX5B, TSPAN14, SRP68, CETP, GMPPB, EIF3J-DT, RPS6KC1, HAGH, DZANK1,
PRADC1, HCAR3, C9orf43, SNAPC5, RNF220, CHPF2, FKBP8, CEBPD, MRPS26, GALNT1, PFN3, CFD, GPR35, MIF4GD, LIN54, CDK5, NAT8B, ZNF839, CSNK2B, TRPM4, USP11, ANKS3, AP4M1, ADPRS, AP5Z1,
NADK, ASB6, PLEKHJ1, HEMK1, DEPDC4, ZNF207, ARSA, ABCB9, GADD45GIP1, CCDC24, ISY1, KIF22, CMSS1, PACSIN1, PITPNB, C2CD2L, DLGAP4, LAIR1, NME9, FAM114A2, ZGPAT, MGC12916, ANKHD1-EIF4EBP3, RPGRIP1L, FIBCD1,
TCF15, OTUB2, TTYH1, TFIP11, RBM15B, ZNRD2, NPLOC4, RTL8A, FAM86B3P, PTP4A3, LOC344593, MOK, ACOT2, LOC729313, CCER2, IARS1, LYSMD4, BTBD1, ANKRD13C-DT, PRPF40B, UNC5A, TTTY4B, RNASEK, APBB1, SLC35H1,
SPNS1, TXN, ZNF282, TUBGCP2, ZSCAN18, NR1H2, ATP5F1D, RHOV, DACT3, SCG3, BATF3, MFSD12, MRPS24, PGGHG, ZNF584, RAB11FIP3, FAM86DP, RPA2, HARS1, LYL1, CRMA, MOB2, ACOT7, ANGPTL1, ANKRD13B,
RGS12, NEK2, ACOT4, USF2, ADAMTS13, AHSG, SEPTIN8, PAM16, COX6B1, FGF6, GSTZ1, RPL39L, SGSM3, RFC2, SHISA4, COPS7B, GABARAPL1, PSMD3, C2CD4C, FKBP15, SHBG, DNAJA1, PDHA1, GSK3A, GALNT17,
WDR18, PRKDC, COMMD9, VWCE, YWHAH, TMEM74B, GAMT, ADCK5, CUX2, LOC653602, CABYR, SNED1, LOC375196, FBLN7, STK32C, CBX4, PRRC2B, SNRNP25, CD276, ZNF48, STAP2, RAB40C, ADAMTS7, PKM, CCDC184,
OPN1SW, ANKRD9, PRMT7, CASQ1, B9D1, IL1RAPL2, SNN, GALNT4, ASNS, IGSF23, SIN3B, MRC2, FLRT1, ADD1, CLSTN3, GPR160, PRSS12, ZNF622, HAMP, TEX264, TBCB, BRF1, ZDHHC11, SCAP, NAV2,
OCA2, PRDM12, FCHO1, OR6N2, MAN2C1, UBE2M, TTC9B, KYAT1, IDUA, PYCR1, PBX4, SAE1, ZBTB24, CIAO1, CAD, SHKBP1, C1orf159, KLHDC4, DMPK, EFTUD2, ILK, NR2F6, CYTH2, NIP7, C1QTNF12,
POLR2G, RHPN1, LYPLA2P1, SEPTIN5, DOC2A, SMAP2, DTNB, DGLUCY, EMILIN1, ITGAX, ZNF214, BEX2, TUBGCP5, TNFAIP1, NDUFS3, EIPR1, IL36R, PRKCG, PALM, ATP9B, BTF3P11, IL34, NDEL1, SETDB2, PLA2G6,
COA8, SNCB, RAB5IF, FTH1P14, NUDC, TACC3, C1QTNF4, PI4KA, MYH7B, ASTE1, RASAL1, MAGEC1, NMU, TPX2, CEP63, SPINT2, FAM25A, NUP214, STXBP1, SNX32, UBE3D, CORO6, BORCS6, AMIGO1, PGS1,
ASPDH, ASXL3, ASPHD1, ERMAP, PRDX5, CALM3, CDC42BPB, KCNN1, VPS37C, CHRNG, MRPL37, ROGDI, OXLD1, ZSWIM3, FNDC10, RPL31, KCNJ6, COQ5, USP19, ARMH1, C1QTNF6, ME3, KNDC1, ZNF526, TUBG1,
TMEM131, SPAG16, MDH1B, LINC00847, DRC1, PPAT, SNAI3-AS1, BCL2L1, UBE2S, LOC145783, ENOX1, NOL9, EIF6, TMEM223, FAM171A2, FHIP2A, TMEM268, ARPC2, YY1P2, AP3D1, TRIT1, PYM1, CC2D1A, MGRN1, LETMD1,
F13A1, THEMIS, DMAC2, HCFC1R1, UTP3, TTC21A, ZNF233, ANAPC11, LOC100131482, SPIRE1, KIF17, CDK10, PSMC6, DCLK2, DYNC1I1, TMPRSS5, NTHL1, KLHDC8B, SPPL3, BEND4, ANKRD54, AMPH, POLL, ICAM3, PES1,
CCDC71L, TNFSF12, NECAB3, PLD4, ZBTB7A, TMSB10, STX5, RRAGA, USP30, PLPPR3, CTC1, TMEM53, CFL1P1, DIPK1B, PTAFR, TPMT, HSD17B8, P4HTM, TMEM161A, TRPC4AP, EGR4, MARCHF1, PSMD8, TRAPPC3, RGS6,
RASD1, RTL8C, STARD10, DLEU7, MAPK11, MPL, MAP6, ATP6V0B, FLJ40288, CHD5, LGALS9, UROS, NSUN5P1, ZMAT5, TAF11, TOP3A, PHF23, SCAMP4, SOHLH1, CYTH3, ZNF473CR, KIF7, IARS2, TSPOAP1, RHCE,
FAM32A, MMP17, MRPS34, KMT2B, CLEC4A, MYLIP, EARS2, ABHD12B, RUNX1-IT1, CORO1A, HSPBP1, LAMTOR1, VSNL1, LIN7B, TMEM38A, MBLAC1, RAB11FIP5, HRH2, ALDH8A1, VPS52, EMID1, INO80E, MORN4, HAPLN3, GOLGA6L9,
MGLL, AKIP1, ZBTB16, MARK4, CHCHD10, EXOSC4, FHIP1B, CTSH, DYRK1B, CYGB, TRIM45, PPP2R1A, NQO2, ABCF1, CRADD, DNAL4, RABEPK, CDKL1, SYCE3, RRP9, ATP5MC1, CENPS, CENPBD2P, COX4I1, GALE,
TMEM208, USP40, GUK1, SLC12A8, FHOD3, TTC9C, STAG3, RPL7L1, PRDM1, EXOC3-AS1, MIR7-3HG, SURF2, MAPK3, PROM1, SLCO4A1, ZRANB3, MYO15A, TMEM18, ACAA1, SPIN2B, MZF1, NT5M, LOC100287590, KLHL27, RAB3IL1,
POP7, ADGRB2, NCALD, POMGNT1, NR2C2AP, HDAC5, AGFG1, CA1, CLPB, ARHGAP10, CD53, CDAN1, NBL1, DBH, NUBP2, SLX9, NPTXR, CDK20, MTX1, IMP3, TMEM184B, RPL23AP64, ISG20L2, TARP, LDOC1,
SAT2, CLU, KCTD15, SNU13, PELO, AQP9, FBXL20, OSR1, RAB24, SLC12A7, THYN1, LOC100132356, ST3GAL1
